Phenotype: enlarged adrenal medulla
Species: Mus musculus
Database: Mouse Genome Informatics, Mammalian Phenotype annotations of single-gene genotypes
Description: increased size of the inner portion of the adrenal gland that consists mainly of chromaffin cells
Identifier: MP:0008300
Synonyms: increased adrenal medulla size
Parent terms: is a abnormal adrenal medulla morphology
Child terms with annotated genes: adrenal medulla hyperplasia (2)

Genes whose perturbation gives this phenotype (1):
- Vav2 (vav guanine nucleotide exchange factor 2): Vav2<tm1Tnr>/Vav2<tm1Tnr> PMID:17202406

Further genes annotated to more specific terms (1):
Cdkn1b
